NUAK1 (NUAK family kinase 1)
Homo sapiens, KEA3, ARCHS4.coexp library

Content: genes co-expressed with the kinase across public RNA-seq samples

Co-expressed genes (300):
ADAM11 ADAM22 ADAM23 ADCY1 ADGRB2 ADGRL1 AGAP1 AJAP1 AK5 AKAP6 AKT3 AMOTL2 ANK2 ANKRD1 APBA1 APBB1 APLP1 APP ARHGAP21 ARHGEF25 ARHGEF4 ARHGEF9 ARNT2 ASPNAT ATP1A3
ATP2B2 ATP2B3 ATP9A ATRNL1 B3GALT2 B3GAT1 BACE1 BCL2L2 BRSK1 BRSK2 BSN CA11 CACNA2D1 CACNG3 CACNG7 CADM2 CADM3 CALD1 CALM1 CALM3 CAMK2A CAMK2B CAMK2N1 CAMKK1 CAMKK2
CAMKV CAMSAP2 CAP2 CCDC85A CDC42BPB CDH11 CDK5R1 CDK5R2 CEND1 CHD5 CHN1 CHST1 CLCN4 CLIP3 CLSTN1 CLSTN3 CNKSR2 CNTNAP1 COL4A2 CORO2B CPLX1 CPLX2 CREG2 CRIM1 CTIF
CTNND2 DAB2IP DCLK1 DCTN1 DDN DIRAS1 DIRAS2 DKK3 DLG2 DLG4 DLGAP1 DNAJC6 DNM1 DOCK3 DOK6 DPYSL2 DYNC1LI2 ENC1 EPB41L1 FAIM2 FAM131B FAM163B FAM168A FAM171A1 FAM219A
FBXL16 FERMT2 FMNL2 FRMPD4 FUT9 GABBR1 GABBR2 GABRA1 GABRD GABRG2 GAS7 GDI1 GNAO1 GRIN1 GRIN2A GRIN2B GRM5 HPCAL4 HSPA12A IDS IQSEC3 JPH3 JPH4 KALRN KCNA2
KCNC1 KCNJ4 KCNJ9 KCNMA1 KCNQ2 KCNQ3 KCNS1 KCNT1 KIAA1549L KIF1A KIF1B KIF3C KIF5A KIF5C KNDC1 LDB2 LGI3 LRTM2 LYNX1 MAP1A MAP2 MAP4 MAPK8IP1 MAPK8IP2 MAPRE3
MAPT MBP MEF2C MEGF8 MGAT5B MICAL2 MICU3 MPDZ MPPED1 MRAS MTCL1 MTURN MXRA7 MYH10 MYO5A MYT1L NAP1L2 NAPB NCAM1 NCDN NCKAP1 NCS1 NDRG4 NFASC NGEF
NLGN2 NMNAT2 NPTN NPTX1 NPTXR NRXN2 NSF NTM NWD2 NYAP1 OLFM1 OPCML PACSIN1 PAFAH1B1 PALM PCDH10 PDE2A PDZD4 PEX5L PHF24 PHYHIP PIANP PIP4K2B PIP5K1C PKD1
PKP4 PLCB1 PNMA2 PNMA8A PNMA8B PPFIA4 PPP2R2C PPP3CB PREPL PRKAR1B PRRT2 PSD PSD3 PTPRD RAB3A RAB3C RAB6B RAI14 RAPGEF4 RAPGEF5 RASGRF1 RASGRF2 RBFOX1 RBFOX2 RBFOX3
RGS7BP RIMS1 RIMS3 RNF112 RPH3A RTN4 RUNDC3A RUSC2 SCAMP5 SCN2A SCN2B SCN3B SCN8A SCRN1 SEPTIN3 SEPTIN8 SERPINI1 SH3GL2 SH3PXD2A SHC3 SHISAL1 SLC12A5 SLC17A7 SLC25A23 SLC4A10
SLC6A17 SLC8A2 SMIM10L2A SMIM10L2B SMIM43 SNAP25 SNAP91 SNCB SNPH SORT1 SPOCK1 SPTAN1 SPTBN1 SPTBN2 SRCIN1 STX1B STXBP1 SULT4A1 SV2A SV2B SYN1 SYN2 SYNGR1 SYNPO SYP
SYT1 SYT11 TAFA5 TAGLN TCEAL6 TEF THY1 TLN2 TMEM151B TMEM59L TMOD2 TNNT2 TOM1L2 TPPP TRIM2 TTBK1 UNC13A UNC5A VSNL1 WASF3 YWHAG ZBTB18 ZMAT3 ZNF106 ZNF365
